Disease: Adult Rickets
Species: Homo sapiens
Database: DisGeNET, all sources
UMLS: C3887650
Class: Disease or Syndrome

Score 0.3 or more (1):
- MEPE (matrix extracellular phosphoglycoprotein)

Score 0.1 to 0.3 (21):
FGF23, PHEX, VDR, DMP1, ENPP1, ALPL, ATP7A, ATP7B, AP2S1, CLCN5, CYP27B1, OCRL, SLC2A2, SLC4A1, ADAMTS2, PHGDH, PSAT1, ANTXR2, CYP2R1, SLC34A3, RNU4ATAC

Score below 0.1, mostly text-mined (25):
PTH RAPGEF5 FGFR1 AVPR2 BGLAP CEACAM1 CYP24A1 FGF7 GNAS IGSF3 LRP2 SFRP4 SLC16A1 SPP1 SST TGFB1 TNFSF11 NR1I2 RGN MCAT SOST FAM20C MCPH1 RHBDF2 PHOSPHO1
